hsa-miR-3667-3p
Homo sapiens, DIANA-TarBase v9

Targets supported by PAR-CLIP (32):
- PABPC1 (poly(A) binding protein cytoplasmic 1)
- EIF4G2 (eukaryotic translation initiation factor 4 gamma 2)
- LCP1 (lymphocyte cytosolic protein 1)
- MEF2B (myocyte enhancer factor 2B)
- RPL13 (ribosomal protein L13)
- BRWD1 (bromodomain and WD repeat domain containing 1)
- EIF1 (eukaryotic translation initiation factor 1)
- SSR1 (signal sequence receptor subunit 1)
- RPS4X (ribosomal protein S4 X-linked)
- RPS6 (ribosomal protein S6)
- KIAA0232 (KIAA0232)
- KAT6A (lysine acetyltransferase 6A)
- EZR (ezrin)
- NUCLEOLIN (nucleolin multifunctional protein)
- SF3B4 (splicing factor 3b subunit 4)
- BTBD7 (BTB domain containing 7)
- HNRNPF (heterogeneous nuclear ribonucleoprotein F)
- POLR1D (RNA polymerase I and III subunit D)
- ESRRA (estrogen related receptor alpha)
- RAPGEF2 (Rap guanine nucleotide exchange factor 2)
- CLASP1 (cytoplasmic linker associated protein 1)
- CNOT8 (CCR4-NOT transcription complex subunit 8)
- SLC25A32 (solute carrier family 25 member 32)
- RPL28 (ribosomal protein L28)
- UBE2R2 (ubiquitin conjugating enzyme E2 R2)
- C1QBP (complement C1q binding protein)
- SCD (stearoyl-CoA desaturase)
- ECT2 (epithelial cell transforming 2)
- HNRNPUL1 (heterogeneous nuclear ribonucleoprotein U like 1)
- COXFA4 (cytochrome c oxidase associated subunit FA4)
- TAB2 (TGF-beta activated kinase 1 (MAP3K7) binding protein 2)
- SET (SET nuclear proto-oncogene)
